# dystonia 27

Organism: Danio rerio
Source: Alliance of Genome Resources disease annotations
Evidence codes: IEA electronic annotation

A segmental dystonia characterized by autosomal recessive inheritance of segmental isolated dystonia mainly affecting the craniocervical region and upper limbs with onset in the first 2 decades of life that has material basis in autosomal recessive inheritance of compound heterozygous mutation in the collagen type VI alpha-3 gene on chromosome 2q37.

Associated genes (1):
- col6a3 (collagen, type VI, alpha 3): implicated via orthology, IEA based on COL6A3 (Hsa)

Identifier: DOID:0090050
Synonyms: AUTOSOMAL RECESSIVE DISTAL HEREDITARY MOTOR NEUROPATHY; DYT27
Parent terms: is a autosomal recessive disease; is a segmental dystonia; is a Collagen VI-related Myopathy
